# negative regulation of protein kinase activity by regulation of protein phosphorylation

Organism: Rattus norvegicus
Source: Gene Ontology annotations
Aspect: biological process
Evidence codes: ISS sequence or structural similarity

The stopping, prevention, or reduction in frequency, rate or extent of protein kinase activity as a result of regulating the phosphorylation status of that protein kinase.

Genes annotated directly (2):
- Adarb1 (adenosine deaminase, RNA-specific, B1): involved in, ISS
- Cdk5rap3 (CDK5 regulatory subunit associated protein 3): involved in, ISS

Identifier: GO:0044387
Parent terms: is a negative regulation of protein kinase activity
